decreased alkaline phosphatase activity
Mus musculus, Mouse Genome Informatics, Mammalian Phenotype annotations of single-gene genotypes

reduced ability to catalyze the reaction: an orthophosphoric monoester + H2O = an alcohol + phosphate, with an alkaline pH optimum

Identifier: MP:0011585
Synonyms: decreased alkaline phenyl phosphatase activity; decreased alkaline phosphohydrolase activity; decreased alkaline phosphomonoesterase activity; decreased glycerophosphatase activity; decreased orthophosphoric-monoester phosphohydrolase (alkaline optimum); decreased phosphate-monoester phosphohydrolase (alkaline optimum)
Parent terms: is a abnormal alkaline phosphatase activity

Genes whose perturbation gives this phenotype (11):
- Alpl (alkaline phosphatase, liver/bone/kidney): Alpl<tm2.1Jlm>/Alpl<+> PMID:25716980
- Atp6v1h (ATPase, H+ transporting, lysosomal V1 subunit H): Atp6v1h<em1Xhd>/Atp6v1h<+> PMID:27924156
- Cyp2c29 (cytochrome P450, family 2, subfamily c, polypeptide 29): Cyp2c<tm1897.1(Alb-CYP2C9)Arte>/Cyp2c<tm1897.1(Alb-CYP2C9)Arte> PMID:22918969
- Emb (embigin): Emb<tm1Heij>/Emb<tm1Heij> PMID:38318368
- Galnt3 (polypeptide N-acetylgalactosaminyltransferase 3): Galnt3<tcal>/Galnt3<tcal> PMID:22912827
- Gsdma3 (gasdermin A3): Gsdma3<Mhdaclp1>/Gsdma3<Mhdaclp1> PMID:22682752; Gsdma3<Mhdaclp1>/Gsdma3<+> PMID:22682752
- Ifitm5 (interferon induced transmembrane protein 5): Ifitm5<tm1Pmof>/Ifitm5<tm1Pmof> PMID:28880886; Ifitm5<em1Pmof>/Ifitm5<+> PMID:29174564
- Ihh (Indian hedgehog): Ihh<tm1Amc>/Ihh<tm1Amc> PMID:21364421
- Kctd1 (potassium channel tetramerisation domain containing 1): Kctd1<Mhdahst014>/Kctd1<+> PMID:28818080
- Stim1 (stromal interaction molecule 1): Stim1<tm3Ics>/Stim1<+> PMID:30576443
- Zbtb40 (zinc finger and BTB domain containing 40): Zbtb40<em1Clab>/Zbtb40<em1Clab> PMID:32497039
